Organism: Homo sapiens
Source: MSigDB 2026.2.Hs, GO biological process

Members (47):
- ADCY1 (adenylate cyclase 1)
- EDNRB (endothelin receptor type B)
- PTH (parathyroid hormone)
- GUCY1A1 (guanylate cyclase 1 soluble subunit alpha 1)
- GUCY1A2 (guanylate cyclase 1 soluble subunit alpha 2)
- PDE4A (phosphodiesterase 4A)
- ADCY9 (adenylate cyclase 9)
- PDE4C (phosphodiesterase 4C)
- NTSR1 (neurotensin receptor 1)
- PDE2A (phosphodiesterase 2A)
- PDE4D (phosphodiesterase 4D)
- ADCY7 (adenylate cyclase 7)
- PDE7B (phosphodiesterase 7B)
- NPPB (natriuretic peptide B)
- PDE5A (phosphodiesterase 5A)
- ADCY2 (adenylate cyclase 2)
- PTHLH (parathyroid hormone like hormone)
- EPHA2 (EPH receptor A2)
- ADCY3 (adenylate cyclase 3)
- GUCY2C (guanylate cyclase 2C)
- NPR2 (natriuretic peptide receptor 2)
- GUCA2B (guanylate cyclase activator 2B)
- ADCY4 (adenylate cyclase 4)
- RUNDC3A (RUN domain containing 3A)
- NPPA (natriuretic peptide A)
- ADNP (activity dependent neuroprotector homeobox)
- AMPD2 (adenosine monophosphate deaminase 2)
- ADCY10 (adenylate cyclase 10)
- ADCY8 (adenylate cyclase 8)
- PDE4B (phosphodiesterase 4B)
- NPPC (natriuretic peptide C)
- PDE7A (phosphodiesterase 7A)
- GUCY1B1 (guanylate cyclase 1 soluble subunit beta 1)
- PDE1A (phosphodiesterase 1A)
- CNP (2',3'-cyclic nucleotide 3' phosphodiesterase)
- PDE8B (phosphodiesterase 8B)
- GUCY2F (guanylate cyclase 2F, retinal)
- ADCY5 (adenylate cyclase 5)
- ADCYAP1R1 (ADCYAP receptor type I)
- PDE8A (phosphodiesterase 8A)
- ADCY6 (adenylate cyclase 6)
- GUCY2D (guanylate cyclase 2D, retinal)
- PDE10A (phosphodiesterase 10A)
- NPR1 (natriuretic peptide receptor 1)
- PDE9A (phosphodiesterase 9A)
- CARTPT (CART prepropeptide)
- GNAT1 (G protein subunit alpha transducin 1)

Gene set: GOBP_CYCLIC_NUCLEOTIDE_METABOLIC_PROCESS
cyclic nucleotide metabolic process
Exact source: GO:0009187
